# extraskeletal myxoid chondrosarcoma

Organism: Homo sapiens
Source: Rat Genome Database disease ontology annotations
Evidence codes: EXP inferred from experiment; IAGP association of genotype and phenotype

A chondrosarcoma that is located in exclusively soft tissue and that is characterized by the presence of chondroblast-like cells in a myxoid stroma and a multinodular growth pattern.

Genes annotated directly (2):
- NR4A3 (nuclear receptor subfamily 4 group A member 3): EXP from CTD; IAGP from OMIM; IAGP from ClinVar PMID:25741868
- TAF15 (TATA-box binding protein associated factor 15): IAGP from ClinVar; IAGP from ClinVar PMID:21438137; IAGP from ClinVar PMID:25741868; 1 more

Identifier: DOID:4549
Synonyms: EMC; extraosseous chondrosarcoma; myxoid extraosseous chondrosarcoma; TAF15-RELATED CONDITION
Parent terms: is a chondrosarcoma
